hepatic encephalopathy
Xenopus tropicalis, Alliance of Genome Resources disease annotations

A brain disease that is characterized by loss of brain function, the occurrence of confusion, altered level of consciousness, and coma that results when the liver is unable to remove toxins from the blood.

Identifier: DOID:13413
Synonyms: Fulminant Hepatic Failure with Cerebral Edema; Hepatic Stupor; Hepatocerebral Encephalopathy; Portal Systemic Encephalopathy; portosystemic encephalopathy
Parent terms: is a syndrome; is a Metabolic Brain Diseases; is a Liver Failure; is a brain disease
Child terms with annotated genes: mitochondrial DNA depletion syndrome 3 (5); mitochondrial DNA depletion syndrome 15 (1); combined oxidative phosphorylation deficiency 1 (1)
Evidence codes: IEA electronic annotation

Associated genes (14):
- epor (erythropoietin receptor): marker via orthology, IEA based on Epor (Rno)
- g6pd (glucose-6-phosphate dehydrogenase): marker via orthology, IEA based on G6pd (Rno)
- gabra1 (gamma-aminobutyric acid (GABA) A receptor, alpha 1): marker via orthology, IEA based on Gabra1 (Rno)
- gabrb1 (gamma-aminobutyric acid (GABA) A receptor, beta 1): marker via orthology, IEA based on Gabrb1 (Rno)
- gabrg2 (gamma-aminobutyric acid (GABA) A receptor, gamma 2): marker via orthology, IEA based on Gabrg2 (Rno)
- gc (group-specific component (vitamin D binding protein)): marker via orthology, IEA based on GC (Hsa)
- glud1 (glutamate dehydrogenase 1): marker via orthology, IEA based on Glud1 (Rno)
- gria1 (glutamate receptor, ionotropic, AMPA 1): marker via orthology, IEA based on Gria1 (Rno)
- hif1a (hypoxia inducible factor 1 subunit alpha): marker via orthology, IEA based on Hif1a (Rno)
- hmox1 (heme oxygenase 1): marker via orthology, IEA based on Hmox1 (Rno)
- insr (insulin receptor): marker via orthology, IEA based on Insr (Rno)
- nos1 (nitric oxide synthase 1): marker via orthology, IEA based on Nos1 (Rno)
- nos2 (nitric oxide synthase 2): marker via orthology, IEA based on Nos2 (Rno)
- ptgs1 (prostaglandin-endoperoxide synthase 1): implicated via orthology, IEA based on Ptgs1 (Rno)

Further genes annotated to more specific terms (7):
- gfm1 (G elongation factor, mitochondrial 1)
- mpv17l (MPV17 mitochondrial membrane protein-like)
- mpv17 (mitochondrial inner membrane protein MPV17)
- LOC100497159 (mpv17-like protein 2)
- dguok (deoxyguanosine kinase)
- mpv17l2 (MPV17 mitochondrial membrane protein-like 2)
- tfam (transcription factor A, mitochondrial)
